# THG1L

Organism: Homo sapiens
Source: miEAA, miRTarBase mature

microRNAs (7):
- hsa-miR-138-2-3p
- hsa-miR-4482-3p
- hsa-miR-4735-5p
- hsa-miR-4775
- hsa-miR-590-3p
- hsa-miR-615-3p
- hsa-miR-7159-3p
